Organism: Drosophila melanogaster
Source: Alliance of Genome Resources disease annotations
Evidence codes: IEA electronic annotation

Associated genes (2):
- Alas (Aminolevulinate synthase): marker via orthology, IEA based on ALAS2 (Hsa)
- Hmbs (Hydroxymethylbilane synthase): implicated via orthology, IEA based on HMBS (Hsa), Hmbs (Mmu); IEA based on HMBS (Hsa)

Disease: acute intermittent porphyria
An autosomal dominant porphyria that is due to a deficiency of HYDROXYMETHYLBILANE SYNTHASE in the LIVER, the third enzyme in the 8-enzyme biosynthetic pathway of HEME. Clinical features are recurrent and life-threatening neurologic disturbances, ABDOMINAL PAIN, and elevated level of AMINOLEVULINIC ACID and PORPHOBILINOGEN in the urine.
Identifier: DOID:3890
Synonyms: acute intermittent porphyrias; AIP; AIP - acute intermittent porphyria; hydroxymethylbilane synthase deficiency; PBGD deficiencies; PBGD Deficiency
Parent terms: is a acute porphyria; is a Hepatic Porphyrias
